Organism: Homo sapiens
Source: ChEA3 tissue library, lymphatic
Content: genes co-expressed with the factor in samples of this tissue

Co-expressed genes (300):
TMEM170B, EFL1P1, SETP5, EXD1, EEF1A1P5, RP11-212P7.1, YIPF6, NIF3L1, RP11-514O12.4, DNM3, AC007040.11, NPM1P14, MIGA1, TMEM107, CRIPTOP6, MS4A6A, ACP2, ASB18, PRMT3, CDC5L, DKC1, HES7, KLHL2P1, SCAND3, RP11-701H24.9,
PRSS27, NDUFS7, FSD2, TRO, SCUBE2, IL6R, EVI5, RNF24, CSKMT, IGF1R, UBE4B, SIAE, ZNF106, RACK1, FBXW2, GALK2, RABGGTB, ZMYM2, FPR2, PPP1R14D, TLR8, RPL7P21, NR2C2, RPL23A, KIF16B,
C1orf52, HGF, TM2D1, C19orf48P, AAK1, CTC1, RANBP1, YWHAZP3, AC069368.3, PILRA, RPS7P11, WBP1L, TAF1D, REM2, MERTK, MPP4, AP5B1, RPL21, LAMA2, GNL3, ADCY3, CCAR1, FCHO2, GCA, UST,
PHB2, ZBTB39, ETV2, COX7C, C19orf44, IL6STP1, NAA50, TRIM25, ASB1, RBMX, FTH1P20, IMPA2, FASTKD4, ENPEP, CTD-2554C21.1, SLC36A1, ATP5MK, MS4A7, CTD-2319I12.10, RP11-526A4.1, TMC5, HPS6, SNURF, RP11-47G11.2, MAPK14,
AGBL3, RP11-648O15.1, MEPCE, C12orf57, CTD-2324A24.2, UBE2W, NOP56, CTD-2127O16.2, TXNDC16, IL10RB, MRPS12, LMTK2, AL662852.1, AL929561.1, BX248413.1, CR388407.1, CR547123.1, CR933783.1, ABC13-47656900H15.1, RP1-90J4.3, DORIP1, CCDC27, RP11-89A16.1, MTND4LP21, RP11-386B1.1,
OR7H2P, AC018696.4, CH17-333M13.2, GNPTAB, FAM110B, AC005609.2, AEBP2, RP11-557C9.3, CTAGE8, MTND6P14, HIGD1A, RP11-5K16.3, HSPE1P24, FTH1P10, OR4Q2, MTCO2P3, PHB1P17, CTAGE15, KRTAP13-5P, RP11-758B24.1, MTATP6P21, RP11-790I12.3, CTD-2017D15.1, RP11-216F5.1, CYP4A43P,
OR4A40P, SFT2D3, CTC-575C13.3, USP17L21, BLTP3A, OR51A6P, CTD-2206G10.2, NENFP3, VN1R25P, TXNL1P1, HSPA8P17, RP11-231C14.8, USP17L12, AF277315.19, GPR157, RP11-91I11.1, RP11-188P8.3, RP11-457P14.6, RP11-275O18.1, NEK4P1, OR2AQ1P, RP11-404J24.1, RP11-812D23.1, IGHV3-74, AC009947.5,
RP11-131K17.1, AC009947.2, RP6-166C19.22, CDY17P, RP11-769N22.2, RP11-665E10.3, RP11-578F21.13, EMC3-AS1, RP11-108F14.1, MICOS10P4, FAM166AP7, RP11-575G13.3, CYCSP41, RP11-776K3.1, NMNAT1P5, RP5-884M20.4, SERF1AP1, AC103563.3, FAM90A7, SUMO2P5, MTND1P19, SNRPGP20, CTD-2343P13.1, RP11-467L19.6, OFD1P8Y,
DUX4L21, SHLD2P1, RP11-552E4.2, OR5D15P, OR6C5P, GPN3P1, AP1S2P1, RP4-562D20.2, KRTAP9-10P, LSM6P2, OR5J7P, RNF138P2, RP1-107N3.2, RARRES2P7, RP11-12D5.6, MAGEA13P, OR5W1P, RP11-463J7.1, MTND3P24, BOD1P2, IGHV3-50, RP1-274L7.3, RP11-291O7.1, RP13-526J3.1, RPL18AP17,
RP11-312B18.1, AP002530.2, DNM1P24, OR5BN2P, EIF4EBP2P3, RP11-289E15.1, CXCL1P1, OR9L1P, SDR42E1P2, OR6C72P, AC009237.4, OR4A18P, RP11-421N10.1, RP11-420H19.2, RP4-777G9.1, RP11-226P1.1, CST2P1, NF1P3, FRG2MP, RP11-345I18.6, OR4A7P, OR5BN1P, ACTR6P1, SLC20A1P3, OR4R1P,
RP11-490P13.2, RP11-292K15.1, PRDX3P3, MTND2P25, RP11-390F10.3, RP11-554L12.2, RP11-654C22.1, RP11-863N1.4, MTND2P39, AC103563.6, RP11-323K10.1, CTD-3216D2.4, RP11-744J10.2, DSTYK, RP11-817O13.1, MRPS5P3, RP11-148O7.2, COX6B1P7, PTMAP6, RP11-65E10.1, RP11-332E19.1, RP11-183C12.1, CRB3P1, AC010141.4, OR5BL1P,
EIF4A1P12, MED13P1, AC114755.2, ULK2, RP11-468N14.7, NTF6G, OR5AL2P, RP1-57E3.1, CTD-2194M22.1, RP11-480D4.5, FGFR1OP2P1, RP11-118G23.4, RP11-390C19.1, RP11-12D5.3, RP11-317O24.3, POU5F1P7, BECN1P2, CTC-258N23.3, MTCYBP9, MTND5P41, OR2AL1P, RP11-331O9.2, RP11-344N17.2, RP11-421B23.2, RP11-56P9.8

Transcription factor: RARB (retinoic acid receptor beta)
